Organism: Mus musculus
Source: MSigDB 2026.2.Mm, GO biological process

Members (5):
Slc43a2, Slc7a5, Slco3a1, Slc16a10, Slc3a2

Gene list: GOBP_PHENYLALANINE_TRANSPORT
phenylalanine transport
Exact source: GO:0015823
